Organism: Danio rerio
Source: Gene Ontology annotations
Aspect: biological process
Evidence codes: IBA biological aspect of ancestor; IEA electronic annotation

Genes annotated directly (3):
- tut1 (terminal uridylyl transferase 1, U6 snRNA-specific): involved in, IBA
- tut4 (terminal uridylyl transferase 4): involved in, IBA
- dis3l2 (DIS3 like 3'-5' exoribonuclease 2): involved in, IEA

GO term: polyuridylation-dependent mRNA catabolic process
The chemical reactions and pathways resulting in the breakdown of a messenger RNA (mRNA) molecule, initiated by the enzymatic addition of a sequence of uridylyl residues (polyuridylation) at the 3' end of the target mRNA.
Identifier: GO:1990074
Parent terms: is a mRNA catabolic process; is a modification-dependent macromolecule catabolic process; is a mRNA destabilization
